lysophospholipase activity (GO:0004622)
Homo sapiens, miEAA, GO Annotations indirect mature

microRNAs (500):
hsa-let-7a-2-3p hsa-let-7b-5p hsa-let-7g-3p hsa-miR-1-3p hsa-miR-100-5p hsa-miR-103a-3p hsa-miR-107 hsa-miR-10a-5p hsa-miR-10b-3p hsa-miR-1184 hsa-miR-1200 hsa-miR-1205 hsa-miR-1207-5p hsa-miR-122-5p hsa-miR-1228-3p hsa-miR-1233-5p hsa-miR-1234-3p hsa-miR-1236-5p hsa-miR-1237-5p hsa-miR-1238-5p hsa-miR-124-3p hsa-miR-1245a hsa-miR-1245b-5p hsa-miR-1246 hsa-miR-1247-3p
hsa-miR-1249-5p hsa-miR-1252-5p hsa-miR-1253 hsa-miR-1257 hsa-miR-125a-5p hsa-miR-125b-5p hsa-miR-1271-3p hsa-miR-1273h-5p hsa-miR-1294 hsa-miR-1303 hsa-miR-1304-3p hsa-miR-132-3p hsa-miR-1321 hsa-miR-1343-3p hsa-miR-142-3p hsa-miR-142-5p hsa-miR-145-5p hsa-miR-146b-5p hsa-miR-149-3p hsa-miR-153-5p hsa-miR-1538 hsa-miR-155-5p hsa-miR-1587 hsa-miR-15a-5p hsa-miR-15b-5p
hsa-miR-16-5p hsa-miR-17-3p hsa-miR-181a-5p hsa-miR-1827 hsa-miR-183-5p hsa-miR-186-3p hsa-miR-1909-3p hsa-miR-1910-3p hsa-miR-1913 hsa-miR-1914-3p hsa-miR-1915-5p hsa-miR-193a-3p hsa-miR-193a-5p hsa-miR-193b-3p hsa-miR-193b-5p hsa-miR-194-3p hsa-miR-195-5p hsa-miR-197-3p hsa-miR-19a-5p hsa-miR-19b-1-5p hsa-miR-19b-2-5p hsa-miR-205-5p hsa-miR-2110 hsa-miR-2114-5p hsa-miR-2115-3p
hsa-miR-2116-3p hsa-miR-214-3p hsa-miR-216a-5p hsa-miR-218-5p hsa-miR-219b-3p hsa-miR-222-3p hsa-miR-23a-5p hsa-miR-23b-5p hsa-miR-24-3p hsa-miR-2467-3p hsa-miR-26b-3p hsa-miR-26b-5p hsa-miR-296-3p hsa-miR-297 hsa-miR-29a-3p hsa-miR-29b-3p hsa-miR-29c-3p hsa-miR-302a-5p hsa-miR-302f hsa-miR-3065-3p hsa-miR-3065-5p hsa-miR-3074-3p hsa-miR-30a-5p hsa-miR-30b-3p hsa-miR-30b-5p
hsa-miR-30c-5p hsa-miR-30d-5p hsa-miR-30e-5p hsa-miR-3135a hsa-miR-3135b hsa-miR-3136-3p hsa-miR-3142 hsa-miR-3144-5p hsa-miR-3149 hsa-miR-3150a-3p hsa-miR-3157-5p hsa-miR-3158-5p hsa-miR-3160-3p hsa-miR-3170 hsa-miR-3174 hsa-miR-3176 hsa-miR-3177-5p hsa-miR-3184-5p hsa-miR-3189-3p hsa-miR-3190-5p hsa-miR-3191-3p hsa-miR-3200-5p hsa-miR-320a-3p hsa-miR-320b hsa-miR-320c
hsa-miR-320d hsa-miR-324-3p hsa-miR-326 hsa-miR-330-5p hsa-miR-335-5p hsa-miR-338-3p hsa-miR-338-5p hsa-miR-339-5p hsa-miR-342-3p hsa-miR-34a-5p hsa-miR-3529-5p hsa-miR-3612 hsa-miR-3613-3p hsa-miR-3614-3p hsa-miR-3619-5p hsa-miR-3620-5p hsa-miR-3652 hsa-miR-3658 hsa-miR-3667-3p hsa-miR-3672 hsa-miR-3677-5p hsa-miR-3689a-3p hsa-miR-3689b-3p hsa-miR-3689c hsa-miR-371b-5p
hsa-miR-373-5p hsa-miR-375-3p hsa-miR-377-5p hsa-miR-378a-5p hsa-miR-378g hsa-miR-379-5p hsa-miR-3908 hsa-miR-3922-3p hsa-miR-3929 hsa-miR-3942-5p hsa-miR-3977 hsa-miR-411-5p hsa-miR-423-3p hsa-miR-423-5p hsa-miR-424-5p hsa-miR-4251 hsa-miR-4257 hsa-miR-4260 hsa-miR-4264 hsa-miR-4276 hsa-miR-4279 hsa-miR-4284 hsa-miR-4287 hsa-miR-4297 hsa-miR-4307
hsa-miR-431-5p hsa-miR-4310 hsa-miR-4324 hsa-miR-4329 hsa-miR-4429 hsa-miR-4430 hsa-miR-4432 hsa-miR-4433a-5p hsa-miR-4435 hsa-miR-4437 hsa-miR-4451 hsa-miR-4454 hsa-miR-4469 hsa-miR-4474-3p hsa-miR-4476 hsa-miR-4477a hsa-miR-4478 hsa-miR-4481 hsa-miR-4485-5p hsa-miR-4487 hsa-miR-4488 hsa-miR-4489 hsa-miR-4492 hsa-miR-4493 hsa-miR-4494
hsa-miR-4498 hsa-miR-4499 hsa-miR-449c-5p hsa-miR-4505 hsa-miR-4508 hsa-miR-450a-2-3p hsa-miR-450b-3p hsa-miR-4510 hsa-miR-4513 hsa-miR-4521 hsa-miR-4524a-5p hsa-miR-4524b-5p hsa-miR-4533 hsa-miR-4535 hsa-miR-455-3p hsa-miR-4640-3p hsa-miR-4644 hsa-miR-4649-3p hsa-miR-4650-3p hsa-miR-4650-5p hsa-miR-4651 hsa-miR-4652-5p hsa-miR-4656 hsa-miR-4659a-5p hsa-miR-4659b-5p
hsa-miR-4662a-3p hsa-miR-4666a-5p hsa-miR-4666b hsa-miR-4667-3p hsa-miR-4667-5p hsa-miR-4674 hsa-miR-4675 hsa-miR-4685-3p hsa-miR-4685-5p hsa-miR-4691-3p hsa-miR-4693-3p hsa-miR-4695-5p hsa-miR-4697-5p hsa-miR-4700-5p hsa-miR-4703-5p hsa-miR-4706 hsa-miR-4707-3p hsa-miR-4711-5p hsa-miR-4713-3p hsa-miR-4716-3p hsa-miR-4716-5p hsa-miR-4717-5p hsa-miR-4722-5p hsa-miR-4723-5p hsa-miR-4728-5p
hsa-miR-4733-5p hsa-miR-4738-3p hsa-miR-4739 hsa-miR-4741 hsa-miR-4745-3p hsa-miR-4745-5p hsa-miR-4747-3p hsa-miR-4753-5p hsa-miR-4755-3p hsa-miR-4756-5p hsa-miR-4758-5p hsa-miR-4762-5p hsa-miR-4763-3p hsa-miR-4765 hsa-miR-4766-3p hsa-miR-4768-3p hsa-miR-4771 hsa-miR-4772-3p hsa-miR-4776-3p hsa-miR-4776-5p hsa-miR-4779 hsa-miR-4781-3p hsa-miR-4781-5p hsa-miR-4786-3p hsa-miR-4797-5p
hsa-miR-483-5p hsa-miR-484 hsa-miR-485-5p hsa-miR-486-3p hsa-miR-488-3p hsa-miR-495-3p hsa-miR-497-5p hsa-miR-498-5p hsa-miR-499a-5p hsa-miR-5001-5p hsa-miR-5007-5p hsa-miR-5008-3p hsa-miR-502-5p hsa-miR-503-5p hsa-miR-504-3p hsa-miR-5094 hsa-miR-511-3p hsa-miR-518c-5p hsa-miR-5190 hsa-miR-5194 hsa-miR-519a-3p hsa-miR-519b-3p hsa-miR-519c-3p hsa-miR-526b-5p hsa-miR-544b
hsa-miR-548a-5p hsa-miR-548ab hsa-miR-548ad-5p hsa-miR-548ae-5p hsa-miR-548ak hsa-miR-548am-5p hsa-miR-548ap-5p hsa-miR-548aq-5p hsa-miR-548ar-5p hsa-miR-548as-5p hsa-miR-548au-5p hsa-miR-548av-3p hsa-miR-548av-5p hsa-miR-548ay-5p hsa-miR-548b-5p hsa-miR-548bb-5p hsa-miR-548c-3p hsa-miR-548c-5p hsa-miR-548d-5p hsa-miR-548h-5p hsa-miR-548i hsa-miR-548j-5p hsa-miR-548k hsa-miR-548l hsa-miR-548o-5p
hsa-miR-548w hsa-miR-548y hsa-miR-550a-3-5p hsa-miR-550a-5p hsa-miR-550b-2-5p hsa-miR-552-3p hsa-miR-555 hsa-miR-5572 hsa-miR-558 hsa-miR-5581-5p hsa-miR-5588-3p hsa-miR-559 hsa-miR-5590-3p hsa-miR-5590-5p hsa-miR-5681a hsa-miR-5688 hsa-miR-5690 hsa-miR-5691 hsa-miR-5692a hsa-miR-5693 hsa-miR-5698 hsa-miR-5700 hsa-miR-5702 hsa-miR-578 hsa-miR-5787
hsa-miR-597-3p hsa-miR-608 hsa-miR-6086 hsa-miR-610 hsa-miR-6127 hsa-miR-6129 hsa-miR-6130 hsa-miR-6132 hsa-miR-6133 hsa-miR-615-3p hsa-miR-615-5p hsa-miR-616-5p hsa-miR-6165 hsa-miR-619-5p hsa-miR-622 hsa-miR-624-3p hsa-miR-636 hsa-miR-637 hsa-miR-638 hsa-miR-646 hsa-miR-647 hsa-miR-6499-3p hsa-miR-650 hsa-miR-6506-5p hsa-miR-6511a-5p
hsa-miR-6516-5p hsa-miR-653-3p hsa-miR-661 hsa-miR-662 hsa-miR-665 hsa-miR-6722-3p hsa-miR-6728-3p hsa-miR-6730-5p hsa-miR-6732-5p hsa-miR-6734-5p hsa-miR-6736-3p hsa-miR-6737-3p hsa-miR-6737-5p hsa-miR-6738-5p hsa-miR-6740-5p hsa-miR-6742-3p hsa-miR-6746-5p hsa-miR-675-3p hsa-miR-6752-5p hsa-miR-6755-5p hsa-miR-6756-5p hsa-miR-6761-5p hsa-miR-6763-5p hsa-miR-6764-3p hsa-miR-6766-5p
hsa-miR-6770-5p hsa-miR-6771-5p hsa-miR-6778-3p hsa-miR-6778-5p hsa-miR-6779-5p hsa-miR-6780a-5p hsa-miR-6782-5p hsa-miR-6783-3p hsa-miR-6783-5p hsa-miR-6785-5p hsa-miR-6787-3p hsa-miR-6794-5p hsa-miR-6797-5p hsa-miR-6798-3p hsa-miR-6799-5p hsa-miR-6800-5p hsa-miR-6802-5p hsa-miR-6805-3p hsa-miR-6808-5p hsa-miR-6810-5p hsa-miR-6812-5p hsa-miR-6817-3p hsa-miR-6819-5p hsa-miR-6822-3p hsa-miR-6824-3p
hsa-miR-6825-5p hsa-miR-6829-5p hsa-miR-6832-5p hsa-miR-6836-5p hsa-miR-6837-5p hsa-miR-6838-5p hsa-miR-6840-3p hsa-miR-6841-3p hsa-miR-6842-3p hsa-miR-6842-5p hsa-miR-6846-5p hsa-miR-6848-5p hsa-miR-6849-3p hsa-miR-6852-5p hsa-miR-6855-3p hsa-miR-6855-5p hsa-miR-6857-5p hsa-miR-6864-3p hsa-miR-6867-3p hsa-miR-6869-5p hsa-miR-6870-5p hsa-miR-6876-5p hsa-miR-6881-5p hsa-miR-6883-5p hsa-miR-6884-5p
hsa-miR-6886-3p hsa-miR-6887-3p hsa-miR-6889-3p hsa-miR-6890-3p hsa-miR-6890-5p hsa-miR-6893-5p hsa-miR-7-1-3p hsa-miR-7-2-3p hsa-miR-7-5p hsa-miR-7106-5p hsa-miR-7107-5p hsa-miR-711 hsa-miR-7110-5p hsa-miR-7111-5p hsa-miR-7113-3p hsa-miR-7113-5p hsa-miR-7151-5p hsa-miR-7155-3p hsa-miR-7155-5p hsa-miR-7157-3p hsa-miR-7157-5p hsa-miR-7159-5p hsa-miR-7160-5p hsa-miR-744-5p hsa-miR-760
hsa-miR-761 hsa-miR-762 hsa-miR-766-5p hsa-miR-767-5p hsa-miR-769-3p hsa-miR-7704 hsa-miR-7855-5p hsa-miR-7856-5p hsa-miR-7977 hsa-miR-8054 hsa-miR-8057 hsa-miR-8062 hsa-miR-8079 hsa-miR-8084 hsa-miR-8087 hsa-miR-8089 hsa-miR-892b hsa-miR-9-3p hsa-miR-921 hsa-miR-924 hsa-miR-93-5p hsa-miR-938 hsa-miR-939-3p hsa-miR-940 hsa-miR-99a-5p
